Organism: Homo sapiens
Source: miEAA, miRTarBase mature

microRNAs (130):
- hsa-let-7a-5p
- hsa-let-7b-5p
- hsa-let-7c-5p
- hsa-let-7d-5p
- hsa-let-7e-5p
- hsa-let-7f-5p
- hsa-let-7g-5p
- hsa-let-7i-5p
- hsa-miR-1200
- hsa-miR-1225-3p
- hsa-miR-1228-3p
- hsa-miR-1233-3p
- hsa-miR-125b-5p
- hsa-miR-1267
- hsa-miR-1273h-5p
- hsa-miR-1285-3p
- hsa-miR-1289
- hsa-miR-129-5p
- hsa-miR-1292-3p
- hsa-miR-1304-3p
- hsa-miR-1343-3p
- hsa-miR-143-3p
- hsa-miR-149-3p
- hsa-miR-196a-3p
- hsa-miR-1976
- hsa-miR-198
- hsa-miR-202-3p
- hsa-miR-2114-3p
- hsa-miR-23a-5p
- hsa-miR-23b-5p
- hsa-miR-24-3p
- hsa-miR-30b-3p
- hsa-miR-30c-1-3p
- hsa-miR-30c-2-3p
- hsa-miR-3135a
- hsa-miR-3187-5p
- hsa-miR-3198
- hsa-miR-342-3p
- hsa-miR-3664-5p
- hsa-miR-367-5p
- hsa-miR-3689a-3p
- hsa-miR-3689b-3p
- hsa-miR-3689c
- hsa-miR-371a-5p
- hsa-miR-371b-5p
- hsa-miR-372-5p
- hsa-miR-373-5p
- hsa-miR-383-3p
- hsa-miR-3912-5p
- hsa-miR-3929
- hsa-miR-4252
- hsa-miR-4266
- hsa-miR-4279
- hsa-miR-4284
- hsa-miR-4294
- hsa-miR-4309
- hsa-miR-4324
- hsa-miR-4421
- hsa-miR-4433a-3p
- hsa-miR-4436a
- hsa-miR-4445-5p
- hsa-miR-4458
- hsa-miR-4478
- hsa-miR-4500
- hsa-miR-4534
- hsa-miR-4639-3p
- hsa-miR-4695-5p
- hsa-miR-4708-5p
- hsa-miR-4722-3p
- hsa-miR-4728-5p
- hsa-miR-4770
- hsa-miR-4779
- hsa-miR-4793-3p
- hsa-miR-4797-5p
- hsa-miR-485-5p
- hsa-miR-498-5p
- hsa-miR-5000-3p
- hsa-miR-5000-5p
- hsa-miR-508-5p
- hsa-miR-5189-5p
- hsa-miR-544b
- hsa-miR-5586-3p
- hsa-miR-562
- hsa-miR-5699-3p
- hsa-miR-6088
- hsa-miR-612
- hsa-miR-616-5p
- hsa-miR-651-5p
- hsa-miR-6512-3p
- hsa-miR-6514-5p
- hsa-miR-661
- hsa-miR-665
- hsa-miR-6720-5p
- hsa-miR-6727-3p
- hsa-miR-6742-3p
- hsa-miR-6747-3p
- hsa-miR-6748-3p
- hsa-miR-6755-3p
- hsa-miR-6779-5p
- hsa-miR-6780a-5p
- hsa-miR-6783-3p
- hsa-miR-6785-5p
- hsa-miR-6788-5p
- hsa-miR-6791-3p
- hsa-miR-6794-3p
- hsa-miR-6799-5p
- hsa-miR-6807-5p
- hsa-miR-6823-3p
- hsa-miR-6829-3p
- hsa-miR-6840-3p
- hsa-miR-6849-3p
- hsa-miR-6852-5p
- hsa-miR-6860
- hsa-miR-6869-5p
- hsa-miR-6883-5p
- hsa-miR-6884-5p
- hsa-miR-6894-5p
- hsa-miR-7106-5p
- hsa-miR-7160-5p
- hsa-miR-7162-3p
- hsa-miR-759
- hsa-miR-766-3p
- hsa-miR-7703
- hsa-miR-7977
- hsa-miR-8055
- hsa-miR-8082
- hsa-miR-887-5p
- hsa-miR-890
- hsa-miR-939-3p
- hsa-miR-98-5p

microRNA set: IKZF3
